GO term: histone chaperone activity
Species: Dictyostelium discoideum
Database: Gene Ontology annotations
Description: Binding to and carrying a histone or a histone complex to unload or deposit it as a nucleosome. The histone can be newly synthesized or result from nucleosome disassembly (either spontaneously, or by a histone chaperone).
Identifier: GO:0140713
Synonyms: histone carrier activity
Parent terms: is a protein carrier activity
Child terms with annotated genes: H3-H4 histone complex chaperone activity (3); H2A-H2B histone complex chaperone activity (1); ATP-dependent histone chaperone activity (1)
Aspect: molecular function
Evidence codes: IBA biological aspect of ancestor

Genes annotated directly (1):
- DDB_G0293512 (hypothetical protein): enables, IBA

Further genes annotated to more specific terms (5):
DDB_G0281521, DDB_G0283973, DDB_G0287815, DDB_G0290301, spt16
